Organism: Homo sapiens
Source: Enrichr library PhenGenI Association 2021
Set type: genes mapped to variants associated with a trait
Resource: https://www.ncbi.nlm.nih.gov/gap/phegeni

Genes (314):
RNA5SP326, RPL26P14, DAOA-AS1, CACNA2D1, SNORD3P3, MN1, RNF220, GNG11, CCDC54, PRDM2, LOC101928742, COL25A1, CDH11, RNA5SP325, TMEM131, RNA5SP489, TENT5A, CYB5R3, ATP7BP1, TBK1, KCNJ6, RPS4XP18, CAPZA2, COX6A1P1, FHIT,
EHD4-AS1, PABPC1P2, HNRNPDLP1, ANP32AP1, SLC25A5P7, MRPL35P1, LINC00559, PLXNA2, RPL17P25, OR4F7P, CDH2, RFX4, MIR6777, ZNF800, TEK, FGR, CDC23, LINC02888, CNTNAP5, LRRC8D, ADCK1, MTND1P24, SCN10A, KLHL42, UBXN1,
DPH6, KRTAP26-1, ATP8A1, LRRC8C, TRA-AGC15-1, RNA5SP430, MIR29B2, RPL21P102, ZNF367, TMEM132D, CCDC91, ACHE, GAPDHP26, BPI, SLC6A1, NUBP1, LMO4, MAPRE1P2, ARMC3, SMARCE1P4, KIAA1755, DYNLL1, CITED2, RPL29P4, NEIL3,
EIF3D, GJA1, RPS7P13, RPL31P31, TP53I11, RNF207, FHOD3, TTC8, KCND3, LINC00560, CD34, LINC00911, RNU6-75P, COL4A3, MIX23, GCKR, POU4F2, CEP85L, FLJ20712, LINC01619, RPS29P15, RNA5SP357, PAG1, CPNE5, ADAMTS20,
HMOX1, CYYR1-AS1, CD46, LINC01422, VN2R20P, PCCA, SGIP1, ATP5MC1P8, CNTNAP2, GPATCH2, LINC01541, NGDN, FRMD4B, LOC102723323, RPL7AP33, MAML2, THSD7B, DNM1P37, B3GNT7, NFIA, HMGB3P18, CADM2, CDC42BPA, SCN5A, MYRF,
ELMO1, MTHFD2P7, MYH6, MIR7849, CHST9, AMY1C, TEKT3, BNIP1, DUBR, FADS1, MIR606, DCLK1, MROH9, SLC24A3, TBX20, GABRA5, PLCL2, VN1R57P, HMGN2P29, CD83, PPFIA2, LINC01249, RPL18P13, FTLP17, MIR4731,
NAP1L1, BMPER, CHRM2, RPL7P45, MTND2P30, SUN2, GAREM1, THTPA, CACNG2, RPL21P16, AGA, CPNE8, LBP, LOC100287944, SLC35F3, PRDM11, LINC01020, GRPEL2P1, FNDC3B, TSN, SILC1, CXCL9, AGMO, FBXL17, UBE3A,
TXLNB, KNOP1P1, LINC00922, SLC38A10, CANX, ST3GAL1, RBFOX1, SPEG, ZNF703, GAL3ST4, GNB4, SMLR1, DOCK11P1, DAZL, PRRX1, APOC1, SERPINI1, ALG10, ZHX3, IRX1, ROS1, C19orf47, ST13P9, RBPMS, PPP1CC,
YWHAQ, PDE3A, DGLUCY, CACNA2D4, IFI6, DCN, SRRT, HEATR1, IP6K1, DST, SLC35F1, RAD51B, NPM1P48, MEF2D, MIR4432, RPL36AP10, DCP1A, ADAM17, TGFBRAP1, LOC101928005, PEX12P1, MKLN1, MICAL2, MTND2P7, SYT10,
RNA5SP94, DAB2IP, RPS20P3, LOC283440, TEKT5, UMODL1, NPY, MGAT4C, CASC15, CAVIN4, RPL19P11, TFPI, LINC00410, KRTAP25-1, XIRP2, SRRM1, TCP1P3, AGBL1, MTR, PLEC, ABHD12B, TSHZ2, PDE11A, PRKN, RNA5SP358,
CACNB2, DMAC1, MYH11, LINC00395, GFRA3, PTPRD, FSCB, LZIC, NKX2-5, ZBTB8OSP2, UFSP1, MIR4328, HCN4, TANC1, PDE4B, HABP4, KAZN, NTN1, HPRT1P2, ADAMTS7, NACAP2, SREBF1, KCNJ5, CLIC4, RPL32P28,
RASSF3, MAPKAP1, MET, PDCD2, EPPK1, ARIH2P1, GXYLT1, CCDC141, PTHLH, RGS6, ARHGAP10, MAML1, FBXO15, PHLDB2, CFAP20DC-AS1, P2RY10, RPS25P4, ACTN4, MAEA, CALCRL, RPL23AP48, DSP, SLC12A9, PPIL1, LOC349160,
RNU7-51P, CACNA1C, LOC654841, TMEM200A, PPARGC1A, SPAAR, UQCC3, MIR592, GABRG3, EHD4, MEIS1, RNA5SP228, REC114, ARHGEF40

Gene list: Heart Rate
